Organism: Dictyostelium discoideum
Source: Gene Ontology annotations
Aspect: molecular function
Evidence codes: IBA biological aspect of ancestor; IDA direct assay; IEA electronic annotation

Genes annotated directly (4):
- Dd5P1 (inositol 5-phosphatase): enables, IBA
- Dd5P2 (inositol 5-phosphatase): enables, IDA PMID:12464622; IBA
- Dd5P3 (inositol 5-phosphatase): enables, IDA PMID:12464622; IEA; IBA
- Dd5P4 (RhoGAP domain-containing protein): enables, IDA PMID:12464622; IBA

GO term: phosphatidylinositol-4,5-bisphosphate 5-phosphatase activity
Catalysis of the reaction: 1-phosphatidyl-1D-myo-inositol 4,5-bisphosphate + H2O = 1-phosphatidyl-1D-myo-inositol 4-phosphate + phosphate.
Identifier: GO:0004439
Synonyms: PI(4,5)P2 5-phosphatase activity
Parent terms: is a phosphatidylinositol phosphate 5-phosphatase activity; is a phosphatidylinositol-4,5-bisphosphate phosphatase activity
